Organism: Homo sapiens
Source: Gene Ontology annotations
Aspect: biological process
Evidence codes: IBA biological aspect of ancestor; IDA direct assay; IEA electronic annotation; ISS sequence or structural similarity; NAS non-traceable author statement; TAS traceable author statement

Genes annotated directly (68):
- ABCC8 (ATP binding cassette subfamily C member 8): involved in, TAS PMID:7502040; IEA
- AQP1 (aquaporin 1 (Colton blood group)): involved in, ISS; IEA
- ATP1A2 (ATPase Na+/K+ transporting subunit alpha 2): involved in, NAS PMID:10642400; IEA
- ATP1A4 (ATPase Na+/K+ transporting subunit alpha 4): involved in, TAS PMID:7809153; IEA
- CHP1 (calcineurin like EF-hand protein 1): involved in, TAS PMID:8901634
- CNGA2 (cyclic nucleotide gated channel subunit alpha 2): involved in, ISS
- CNGA4 (cyclic nucleotide gated channel subunit alpha 4): involved in, ISS
- CNGB1 (cyclic nucleotide gated channel subunit beta 1): involved in, ISS
- KCNA10: acts upstream of or within, IDA PMID:10836990 | involved in, TAS PMID:9177773; IEA
- KCNA2: involved in, TAS PMID:2251283; IEA
- KCNA3: involved in, TAS PMID:1373731; IEA
- KCNA4: involved in, TAS PMID:2001794; IEA
- KCNA5: acts upstream of or within, IDA PMID:8576199 | involved in, IEA
- KCNA6: involved in, TAS PMID:2347305; IEA
- KCNAB1: involved in, TAS PMID:7499366; IEA
- KCNAB3: involved in, TAS PMID:9857044; IEA
- KCNB2: involved in, TAS PMID:9612272; IEA; ISS
- KCNC1: involved in, TAS PMID:8449507; IEA
- KCNC2: involved in, IDA PMID:15709110; IDA PMID:32392612; IDA PMID:36090251; IEA
- KCNC3: involved in, IDA PMID:16501573; IDA PMID:21479265; IEA
- KCNC4: involved in, TAS PMID:1920536; IEA
- KCND3: involved in, IDA PMID:14980207; IDA PMID:17187064; IDA PMID:23280837; IDA PMID:23280838; 3 more
- KCNF1: involved in, TAS PMID:9434767; IEA; ISS
- KCNG1: involved in, NAS PMID:9434767; IEA
- KCNH1: involved in, IDA PMID:11943152; TAS PMID:9738473; IEA
- KCNH2: involved in, IDA PMID:26363003; IDA PMID:9230439; IEA
- KCNH3: involved in, IDA PMID:10455180; TAS PMID:10455180; IEA
- KCNH4: involved in, TAS PMID:10455180; IEA
- KCNH5: involved in, IDA PMID:11943152; IDA PMID:12135768; IDA PMID:24133262; IDA PMID:36928654; 1 more
- KCNH7: involved in, IDA PMID:32723862; IEA
- KCNH8: involved in, IDA PMID:11897058; IEA
- KCNIP2: involved in, TAS PMID:11287421
- KCNJ10: involved in, TAS PMID:8995301; IEA
- KCNJ12: involved in, IDA PMID:20921230; IEA
- KCNJ13: involved in, NAS PMID:9738472; IEA
- KCNJ15: involved in, TAS PMID:8995301; IEA
- KCNJ16: involved in, NAS PMID:11060447; IEA
- KCNJ2: involved in, IDA PMID:20921230; IEA
- KCNJ3: involved in, TAS PMID:8804710; IEA
- KCNJ4: involved in, TAS PMID:8051145; IEA
- KCNJ5: involved in, TAS PMID:8834003; IEA
- KCNJ6: involved in, TAS PMID:7796919; IEA
- KCNJ8: involved in, TAS PMID:7890693; IEA
- KCNK1: involved in, TAS PMID:8605869
- KCNK16: acts upstream of or within, IDA PMID:11263999; IDA PMID:12724142
- KCNK17: involved in, IDA PMID:11248242
- KCNK18: involved in, IDA PMID:20006580
- KCNK3: involved in, TAS PMID:9312005; IEA
- KCNK4: involved in, TAS PMID:10767409
- KCNK5: involved in, IDA PMID:9812978
- KCNK6: involved in, TAS PMID:10075682; IEA
- KCNK7: involved in, TAS PMID:10206991
- KCNK9: involved in, NAS PMID:11042359; IEA
- KCNMA1: involved in, IDA PMID:11245614; IDA PMID:12388065; IDA PMID:17706472; IDA PMID:18458941; 4 more
- KCNMB1: involved in, TAS PMID:8799178; IEA; IBA
- KCNMB2: involved in, IDA PMID:10692449; IEA; IBA
- KCNMB3: involved in, IDA PMID:10692449; IEA; IBA
- KCNMB4: involved in, IDA PMID:10692449; TAS PMID:10692449; IEA; IBA
- KCNN1: involved in, TAS PMID:17142458; TAS PMID:8781233; TAS PMID:9287325; IEA
- KCNN2: involved in, NAS PMID:10991935; TAS PMID:10991935; TAS PMID:13679367; TAS PMID:33242881; 2 more
- KCNN4: involved in, TAS PMID:9380751; IEA
- KCNQ4: involved in, TAS PMID:10025409; IEA
- KCNS1: involved in, TAS PMID:10484328; TAS PMID:9305895; IEA
- KCNS2: involved in, IEA; ISS
- KCNS3: involved in, TAS PMID:10484328; IEA
- KCNV1: involved in, TAS PMID:8670833; IEA
- SLC17A7 (solute carrier family 17 member 7): involved in, ISS; IEA
- TMEM43 (transmembrane protein 43): involved in, IDA

Genes annotated directly: involved in, IEA (45):
- ABCC9 (ATP binding cassette subfamily C member 9)
- ATP12A (ATPase H+/K+ transporting non-gastric alpha2 subunit)
- ATP1A1 (ATPase Na+/K+ transporting subunit alpha 1)
- ATP1A3 (ATPase Na+/K+ transporting subunit alpha 3)
- ATP1B1 (ATPase Na+/K+ transporting subunit beta 1)
- ATP1B2 (ATPase Na+/K+ transporting subunit beta 2)
- ATP1B3 (ATPase Na+/K+ transporting subunit beta 3)
- ATP1B4 (ATPase Na+/K+ transporting family member beta 4)
- ATP4A (ATPase H+/K+ transporting subunit alpha)
- ATP4B (ATPase H+/K+ transporting subunit beta)
- GJA5 (gap junction protein alpha 5)
- HCN1
- HCN2
- HCN3
- HCN4
- KCNA1
- KCNA7
- KCNAB2
- KCNB1
- KCND1
- KCND2
- KCNE1
- KCNE2
- KCNE3
- KCNG2
- KCNG3
- KCNG4
- KCNH6
- KCNJ1
- KCNJ11
- KCNJ14
- KCNJ18
- KCNJ9
- KCNN3
- KCNQ1
- KCNQ2
- KCNQ3
- KCNQ5
- KCNT1
- KCNT2
- KCNU1
- KCNV2
- PKD2 (polycystin 2, transient receptor potential cation channel)
- SLC12A2 (solute carrier family 12 member 2)
- SLC12A5 (solute carrier family 12 member 5)

Further genes annotated to more specific terms (62):
ABCB8, CCDC51, CCT8L2, FXYD1, FXYD2, FXYD3, FXYD4, FXYD5, FXYD6, FXYD7, GHITM, HPN, KCNE4, KCNE5, KCNIP1, KCNK10, KCNK12, KCNK13, KCNK15, KCNK2, LETM1, LRRC26, LRRC38, LRRC52, LRRC55,
MCOLN1, MCOLN3, NALCN, P2RX7, PKD2L1, SLC12A1, SLC12A3, SLC12A4, SLC12A6, SLC12A7, SLC12A8, SLC12A9, SLC17A6, SLC1A3, SLC24A1, SLC24A2, SLC24A3, SLC24A4, SLC24A5, SLC9A1, SLC9A2, SLC9A3, SLC9A4, SLC9A5, SLC9A6,
SLC9A7, SLC9A8, SLC9A9, SLC9C1, SLC9C2, SLC9D1, SNAP25, TMEM175, TMEM38A, TMEM38B, TRPM5, WNK4

GO term: potassium ion transport
The directed movement of potassium ions (K+) into, out of or within a cell, or between cells, by means of some agent such as a transporter or pore.
Identifier: GO:0006813
Synonyms: cellular potassium ion transport
Parent terms: is a metal ion transport
Child terms with annotated genes: potassium ion transmembrane transport (169)
